Organism: Escherichia coli K-12 MG1655
Source: iModulonDB, dataset modulome
Method: independent component analysis of an RNA expression compendium
Expression variance explained: 0.25%

Member genes:
- glcA (b2975): glycolate/lactate:H(+) symporter GlcA [Inorganic ion transport and metabolism]
- glcB (b2976): malate synthase G [Energy production and conversion]
- glcG (b2977): putative heme-binding protein GlcG [Function unknown]
- glcD (b2979): glycolate dehydrogenase, putative FAD-linked subunit [Energy production and conversion]
- glcF (b4467): glycolate dehydrogenase, putative iron-sulfur subunit [Energy production and conversion]
- glcE (b4468): glycolate dehydrogenase, putative FAD-binding subunit [Energy production and conversion]

iModulon: Glycolate iModulon
Regulator: IHF+ArcA+PdhR+GlcC
Function: Glycolate/glyoxylate tranport and catabolism
Category: Carbon Metabolism
Overlap with the known regulon: precision 100%, recall 100%
